Organism: Rattus norvegicus
Source: Gene Ontology annotations
Aspect: biological process
Evidence codes: IEA electronic annotation; ISO sequence orthology

Genes annotated directly (1):
- Slc25a17 (solute carrier family 25 member 17): involved in, IEA; ISO

Further genes annotated to more specific terms (29):
- Slc25a33 (solute carrier family 25 member 33)
- Slc25a31 (solute carrier family 25 member 31)
- Slc25a51 (solute carrier family 25, member 51)
- Lrrc8e (leucine rich repeat containing 8 VRAC subunit E)
- Lrrc8a (leucine rich repeat containing 8 VRAC subunit A)
- Slc25a24 (solute carrier family 25 member 24)
- Slc25a36l1 (solute carrier family 25 (pyrimidine nucleotide carrier ), member 36-like 1)
- Slc25a41 (solute carrier family 25, member 41)
- Slc25a47 (solute carrier family 25, member 47)
- Slc46a2 (solute carrier family 46, member 2)
- Shoc2 (SHOC2 leucine-rich repeat scaffold protein)
- Slc25a4 (solute carrier family 25 member 4)
- Slc25a36 (solute carrier family 25 member 36)
- Abcc4 (ATP binding cassette subfamily C member 4)
- Slc35b2 (solute carrier family 35 member B2)
- Slc19a1 (solute carrier family 19 member 1)
- Abcc5 (ATP binding cassette subfamily C member 5)
- Slc25a23 (solute carrier family 25 member 23)
- Slc35b3 (solute carrier family 35 member B3)
- Slc25a5l1 (solute carrier family 25 member 5 like 1)
- Slc25a51l1 (solute carrier family 25, member 51 like 1)
- Adcy10 (adenylate cyclase 10)
- Slc25a5 (solute carrier family 25 member 5)
- Slc25a52 (solute carrier family 25, member 52)
- Psd (pleckstrin and Sec7 domain containing)
- Lrrc8c (leucine rich repeat containing 8 VRAC subunit C)
- Slc25a32 (solute carrier family 25 member 32)
- Slc17a9 (solute carrier family 17 member 9)
- Lrrc8b (leucine rich repeat containing 8 VRAC subunit B)

GO term: nucleotide transmembrane transport
The directed movement of nucleotide across a membrane.
Identifier: GO:1901679
Synonyms: nucleotide membrane transport
Parent terms: is a nucleotide transport; is a transmembrane transport
Child terms with annotated genes: FAD transmembrane transport (2); NAD transmembrane transport (5); mitochondrial ADP transmembrane transport (5); 5'-adenylyl sulfate transmembrane transport (2); 3'-phospho-5'-adenylyl sulfate transmembrane transport (2); guanine nucleotide transmembrane transport (11); pyrimidine nucleotide import into mitochondrion (3); mitochondrial ATP transmembrane transport (8)
